Gene list: natural killer cell differentiation
Species: Homo sapiens
Database: Harmonizome dataset GO Biological Process Annotations 2015
Description: The process in which a relatively unspecialized cell acquires the specialized features of a natural killer cell. (Gene Ontology, GO_0001779)
Link: http://amigo.geneontology.org/amigo/term/GO:0001779
Set type: biological process

Genes (13):
- IKZF1 (IKAROS family zinc finger 1)
- ID2 (inhibitor of DNA binding 2)
- ZNF683 (zinc finger protein 683)
- TCF3 (transcription factor 3)
- TYRO3 (TYRO3 protein tyrosine kinase)
- AXL (AXL receptor tyrosine kinase)
- STAT5B (signal transducer and activator of transcription 5B)
- IL15 (interleukin 15)
- MERTK (MER proto-oncogene, tyrosine kinase)
- TUSC2 (tumor suppressor 2, mitochondrial calcium regulator)
- SP3 (Sp3 transcription factor)
- STAT5A (signal transducer and activator of transcription 5A)
- PIK3CD (phosphatidylinositol-4,5-bisphosphate 3-kinase catalytic subunit delta)
